# CREB3L1 (cAMP responsive element binding protein 3 like 1)

Organism: Homo sapiens
Source: ChEA3 tissue library, skin
Content: genes co-expressed with the factor in samples of this tissue

Co-expressed genes (300):
EFEMP2, COL1A1, CD248, MYL9, LOXL1, SERPINH1, MXRA8, RCN3, PCOLCE, TGFB1I1, PDLIM7, EHD2, LOX, COL5A1, EMILIN1, MRC2, ZYX, VASN, CNTNAP1, RTL8C, NUMBL, ADGRA2, COL6A1, ADAMTS2, CERCAM,
P3H1, COL1A2, FKBP10, PXDN, SYDE1, SSC5D, CLIP3, THY1, NFATC4, CYB5R3, SPEG, IGFBP4, CTIF, P3H3, ENG, HSPB6, MRGPRF, CKAP4, LOXL2, PLOD1, BGN, FBLN5, COL6A2, PARVA, TWIST2,
PIP5K1C, MAGED1, TAGLN, CDH11, ADAM33, EMILIN2, CAVIN1, POFUT2, COL5A2, NID2, ZCCHC24, CCDC92, PRRX2, CSF1, PDGFRB, MMP2, KANK2, LMOD1, FLNC, NLGN2, DMPK, TGFB1, TMEM119, ITGA5, TPM2,
MXRA7, COL12A1, NID1, TRAM2, GLIS2, SCARF2, SLC39A13, BACE1, ARHGEF25, PACS1, PTK7, CXXC5, AFAP1, CNN1, ITGA11, BMP1, MAN2B2, COPZ2, ADAM12, NHERF2, C11orf24, CD99, ABL1, FBN1, LASP1,
PEA15, LRP1, AEBP1, DAP, PLPPR2, ANXA6, PRAF2, STC2, GALNT10, TRIOBP, APCDD1L, FBLN2, SPARC, RECK, COL6A3, JDP2, MYO1C, P3H4, LAMB2, PODN, RUSC2, MEIS3, MAP1A, TGFBI, COL5A3,
ISLR, FBN2, EVA1B, ALPK2, FERMT2, CCN1, DKK3, FAM20C, CPZ, HIC1, SMPD1, CUEDC1, SPOCD1, SORBS3, NFASC, LMF2, BIN1, LAYN, LIMS2, LTBP2, TWIST1, FN1, TMEM200B, FSTL1, DOK1,
RAB3IL1, TCEAL3, RCN1, PLXNA3, CCDC80, RRBP1, CALD1, MARCHF4, JCAD, HEG1, TLN1, PLBD2, PRKACA, CD151, DAB2, COLEC12, OAF, TMEM47, GREM1, PTMS, OLFML3, ADAMTSL1, ALDH3B1, PODNL1, B3GNT9,
LBH, GNA12, FBXL7, MYADM, CEMIP, ZNF469, EXT1, VSTM4, TNS2, FLOT1, PLXND1, TNFRSF1A, DRAM1, CLEC11A, CCN2, ERGIC1, FBLN1, SELENOM, MLLT1, TMEM240, PCDHGB5, TPM4, SHISA4, PLIN3, CHPF2,
FZD2, TMEM184B, ELN, MTCL1, GNAI2, CAPZB, NFIX, TMEM214, MGRN1, GPSM1, SEC24D, MSRB3, CHST14, CTHRC1, PTPRN, LMCD1, NUCB1, RIN3, SPOCK1, P4HA3, TFE3, BASP1, TP53I11, TCIRG1, COL16A1,
SIX5, SEPTIN11, CCBE1, QSOX1, KIF7, TRIM8, KIRREL1, TGOLN2, ADAMTS12, KDELR2, ANPEP, RBPMS, C1R, CALHM2, PXDC1, RAB11FIP5, SLC2A10, ATP6V0CP3, CACNA1C, WNT5B, TEAD3, ZBTB47, MARVELD1, CAPN5, MTSS2,
HSPG2, RIPOR1, LAMC1, IDUA, ALDH1L2, MAGED4B, TNFSF12, JPH2, ARHGEF17, CLIP2, RASA3, ATP8B2, NFIC, FAM234A, SDF4, CTSA, DENND5A, ADGRD1, PCDHGB7, GPR176, MGLL, CLMP, NAV1, SCAMP4, LIMK1,
GALNS, PCGF2, NRSN2, SYNC, NDST1, SULF1, ECE1, EMP3, PLEKHO1, AP2M1, PDE4A, VKORC1, ZNF358, CD276, AHRR, SCARA3, SYNJ2, GRK5, IRAG1, TIMP2, PKN1, TSPAN4, HDAC7, CD99L2, PTX3
